GAD Gene-Disease Associations
Organism: Homo sapiens
Source: Harmonizome
Gene-disease associations curated from genetic association studies

post-succinylcholine apnea: BCHE
  disease cluster belonging to disease group other (Genetic Association Database)
hiv seropositivity: APOE, CCR5, IL1R1
phosphatidylcholines: FADS1, FGF12, RBFOX1
brain infarction; inflammation: CRP, IL6
  disease cluster belonging to disease group cardiovascular (Genetic Association Database)
haptoglobins: HPR
  disease cluster belonging to disease group hematological (Genetic Association Database)
progressive supranuclear palsy: CRHR1, IPO5, MAPT, NSF, STH, WNT3
  A movement disease characterized by serious and progressive problems with control of gait and balance, along with complex eye movement and thinking problems. It involves gradual deterioration and death of specific volumes of the brain. (Human Disease Ontology, DOID_678)
refractive error and ocular biometrics: MET
  disease cluster belonging to disease group vision (Genetic Association Database)
defective colour vision: OPN1MW
  disease cluster belonging to disease group vision (Genetic Association Database)
nasal polyps; sinusitis: IL1B, IL1RN
  disease cluster belonging to disease group unknown (Genetic Association Database)
manganese poisoning: CYP2D6, GSTM1, NQO1
hemorrhagic stroke: GPR135
  disease cluster belonging to disease group unknown (Genetic Association Database)
midazolam clearance: CYP3A4, CYP3A5
  disease cluster belonging to disease group pharmacogenomic (Genetic Association Database)
autoimmune nephritis: PTPRC
  disease cluster belonging to disease group immune (Genetic Association Database)
autoimmune hypothyroidism: CTLA4
  disease cluster belonging to disease group immune (Genetic Association Database)
three autoimmune disease: IL1RN
  disease cluster belonging to disease group other (Genetic Association Database)
cholinesterase activity: BCHE
  Catalysis of the reaction: an acylcholine + H2O = choline + a carboxylic acid anion. (Gene Ontology, GO_0004104)
microcytosis: HBA1
  the presence of unusually small erythrocytes in the circulating blood (Mammalian Phenotype Ontology, MP_0002813)
mood disorder.: TH
  A cognitive disorder that involves an excessive, irrational dread of everyday situations. (Human Disease Ontology, DOID_3324)
atherosclerosis;: CD86, IRS2, LIPC, SLC11A1
  A thickening and loss of elasticity of the walls of ARTERIES that occurs with formation of ATHEROSCLEROTIC PLAQUES within the ARTERIAL INTIMA. (Experimental Factor Ontology, EFO_0003914)
fibromyoma: BET1L, TNRC6B
  disease cluster belonging to disease group cancer (Genetic Association Database)
phytosterols: ABCG8, ABO
polyendocrinopathies, autoimmune: AIRE, HLA-DQB1, HLA-DRB1, MICA, TNF
normal menstrual cycles: ABCB1
  disease cluster belonging to disease group reproduction (Genetic Association Database)
central nervous system: ANKRD7, GCNT2, DENND2B
  The central nervous system is that part of the nervous system that consists of the brain and spinal cord. The central nervous system (CNS) is one of the two major divisions of the nervous system. The other is the peripheral nervous system (PNS) which is outside the brain and spinal cord. (BRENDA Tissue and Enzyme Source Ontology, BTO_0000227)
vitamin a: FFAR4
  A group of fat-soluble retinoids produced via metabolism of provitamin A carotenoids. Vitamin A is involved in immune function, vision, reproduction, and cellular communication. (Chemical Entities of Biological Interest Ontology, CHEBI_12777)
autoimmune thyroiditis; thyroiditis, autoimmune: CTLA4, TG
  disease cluster belonging to disease group immune (Genetic Association Database)
neurodermatitis: SLC6A4
pars planitis: HLA-A, HLA-B, HLA-DRB1
  OMIM mapping confirmed by DO. [SN]. (Human Disease Ontology, DOID_12731)
tauopathies: MAPT
acetylcholine responsiveness: NOS3
  disease cluster belonging to disease group unknown (Genetic Association Database)
